# Human immunodeficiency virus 1 reverse transcriptase p51 subunit (gene: gag-pol)

Organism: Homo sapiens
Source: Enrichr library Virus-Host PPI P-HIPSTer 2020
Set type: human proteins that interact, or are predicted to interact, with a virus or viral protein
Resource: http://phipster.org/

Genes (25):
- LILRB1 (leukocyte immunoglobulin like receptor B1)
- HLA-E (major histocompatibility complex, class I, E)
- B2M (beta-2-microglobulin)
- FN1 (fibronectin 1)
- CTNNB1 (catenin beta 1)
- HSPA5 (heat shock protein family A (Hsp70) member 5)
- GRB2 (growth factor receptor bound protein 2)
- SQSTM1 (sequestosome 1)
- HLA-DRA (major histocompatibility complex, class II, DR alpha)
- SRC (SRC proto-oncogene, non-receptor tyrosine kinase)
- UBC (ubiquitin C)
- PPIA (peptidylprolyl isomerase A)
- EP300 (EP300 lysine acetyltransferase)
- RANBP2 (RAN binding protein 2)
- KIR3DL1 (killer cell immunoglobulin like receptor, three Ig domains and long cytoplasmic tail 1)
- ESR1 (estrogen receptor 1)
- TERF1 (telomeric repeat binding factor 1)
- ELAVL1 (ELAV like RNA binding protein 1)
- TRBC2 (T cell receptor beta constant 2)
- STAT1 (signal transducer and activator of transcription 1)
- STAT3 (signal transducer and activator of transcription 3)
- MSN (moesin)
- TP53 (tumor protein p53)
- PSIP1 (PC4 and SRSF1 interacting protein 1)
- CPSF6 (cleavage and polyadenylation specific factor 6)
